Organism: Mus musculus
Source: miEAA, miRPathDB GO Biological process mature

microRNAs (1):
- mmu-miR-2861

microRNA set: regulation of cardiac muscle contraction by calcium ion signaling
